type 1 melanocortin receptor binding
Sus scrofa, Gene Ontology annotations

Binding to a type 1 melanocortin receptor.

Identifier: GO:0070996
Parent terms: is a melanocortin receptor binding
Aspect: molecular function
Evidence codes: IBA biological aspect of ancestor; IEA electronic annotation

Genes annotated directly (3):
- ASIP (agouti signaling protein): enables, IEA
- MRAP (melanocortin 2 receptor accessory protein): enables, IBA
- AGRP (agouti related neuropeptide): enables, IBA
